CMP catabolic process
Rattus norvegicus, Gene Ontology annotations

The chemical reactions and pathways resulting in the breakdown of CMP, cytidine monophosphate.

Identifier: GO:0006248
Synonyms: CMP breakdown; CMP catabolism; CMP degradation
Parent terms: is a pyrimidine ribonucleoside monophosphate catabolic process; is a pyrimidine ribonucleotide catabolic process; is a CMP metabolic process
Aspect: biological process
Evidence codes: IEA electronic annotation; ISO sequence orthology

Genes annotated directly (2):
- Dpyd (dihydropyrimidine dehydrogenase): involved in, ISO
- Dpys (dihydropyrimidinase): involved in, ISO

Genes annotated directly: involved in, IEA; ISO (5):
Cda, Nt5c3a, Upb1, Upp1, Upp2
